microRNA set: calcium- and calmodulin-dependent protein kinase complex (GO:0005954)
Species: Rattus norvegicus
Database: miEAA, GO Annotations indirect mature

microRNAs (2):
- rno-miR-30c-5p
- rno-miR-145-5p
